# spondyloepimetaphyseal dysplasia, Missouri type

Organism: Xenopus tropicalis
Source: Alliance of Genome Resources disease annotations
Evidence codes: IEA electronic annotation

A spondyloepimetaphyseal dysplasia that has material basis in mutations in the MMP13 gene which results in a pear-shaped vertebrae, abnormal metaphyseal changes, and genu varum deformities.

Associated genes (1):
- mmp13l (matrix metallopeptidase 13 (collagenase 3) like): implicated via orthology, IEA based on MMP13 (Hsa)

Identifier: DOID:0080030
Synonyms: SEMD, Missouri type
Parent terms: is a autosomal dominant disease; is a spondyloepimetaphyseal dysplasia
